Relations of Homo sapiens TNFRSF18 in curated interaction databases, through Pathway Commons

TNFRSF18 interacts with HSPA5 (BioGRID) [PMID 33961781]; IDE (BioGRID) [PMID 33961781]; LNX1 (BioGRID) [PMID 22889411]; MYC (IntAct) [PMID 21150319]; NEDD4 (BioGRID) [PMID 31824170]; NIF3L1 (BioGRID) [PMID 33961781]; SIVA1 (BioGRID) [PMID 26497317]; TNFSF18 (IntAct/DIP/HPRD) [PMID 10037686, 10074428, 18040044, 18378892]; TRAF1 (BioGRID/HPRD) [PMID 10037686, 15944293]; TRAF2 (BioGRID/HPRD) [PMID 10037686, 15944293]; TRAF3 (BioGRID/HPRD) [PMID 10037686, 15944293]; UBQLN2 (IntAct/BioGRID) [PMID 32296183].